GO term: NLRP6 inflammasome complex assembly
Species: Canis lupus familiaris
Database: Gene Ontology annotations
Description: The aggregation, arrangement and bonding together of a set of components to form a NLRP6 inflammasome complex.
Identifier: GO:0140739
Parent terms: is a canonical inflammasome complex assembly
Aspect: biological process
Evidence codes: IEA electronic annotation

Genes annotated directly (1):
- NLRP6 (NLR family pyrin domain containing 6): involved in, IEA
